# AC006273.5

Organism: Homo sapiens
Source: miEAA, NPInter mature

microRNAs (3):
hsa-miR-373-3p, hsa-miR-140-3p, hsa-miR-132-3p
